microRNA set: GO0031983 vesicle lumen
Species: Mus musculus
Database: miEAA, miRWalk GO mature

microRNAs (1):
mmu-miR-122-5p
